integrin complex
Canis lupus familiaris, Gene Ontology annotations

A protein complex that is composed of one alpha subunit and one beta subunit, both of which are members of the integrin superfamily of cell adhesion receptors; the complex spans the plasma membrane and binds to extracellular matrix ligands, cell-surface ligands, and soluble ligands.

Identifier: GO:0008305
Parent terms: is a protein complex involved in cell adhesion; is a plasma membrane signaling receptor complex
Child terms with annotated genes: integrin alpha2-beta1 complex (1); integrin alpha3-beta1 complex (1); integrin alpha4-beta1 complex (2); integrin alpha4-beta7 complex (2); integrin alpha5-beta1 complex (1); integrin alpha7-beta1 complex (1); integrin alpha9-beta1 complex (2); integrin alpha10-beta1 complex (1); integrin alpha11-beta1 complex (1); integrin alphav-beta1 complex (1); integrin alphav-beta3 complex (1); integrin alphav-beta5 complex (2); integrin alphav-beta6 complex (2); integrin alphav-beta8 complex (2); integrin alphaL-beta2 complex (1); integrin alphaM-beta2 complex (1); integrin alphaE-beta7 complex (2); integrin alphaIIb-beta3 complex (1)
Aspect: cellular component
Evidence codes: IBA biological aspect of ancestor; IEA electronic annotation

Genes annotated directly: part of, IEA (16):
ITGA1, ITGA10, ITGA11, ITGA2, ITGA2B, ITGA4, ITGA5, ITGA6, ITGA9, ITGAD, ITGAL, ITGAM, ITGAV, ITGB2, ITGB4, ITGB6

Genes annotated directly: part of, IBA; IEA (6):
- ITGB1 (integrin subunit beta 1)
- ITGB3 (integrin subunit beta 3)
- ITGB5 (integrin subunit beta 5)
- ITGB7 (integrin subunit beta 7)
- ITGB8 (integrin subunit beta 8)
- ITGBL1 (integrin subunit beta like 1)

Genes annotated directly: part of, IEA; IBA (4):
ITGA3, ITGA7, ITGA8, ITGAE

Further genes annotated to more specific terms (1):
EMILIN1
